# DOXYCYCLINE

Organism: Homo sapiens
Source: Probes & Drugs

Targets (12):
- ADORA1 (adenosine A1 receptor): biochemical pActivity 4.62
- ADRA1A (adrenoceptor alpha 1A): biochemical pActivity 5.47
- ATG4B (autophagy related 4B cysteine peptidase): biochemical pActivity 4.98
- FBXO3 (F-box protein 3): biochemical pActivity 5.03
- KDM4E (lysine demethylase 4E): biochemical pActivity 4.7
- MEX-5: biochemical pActivity 4.42
- MMP13 (matrix metallopeptidase 13): biochemical pActivity 4.55
- MMP2 (matrix metallopeptidase 2): biochemical pActivity 4.44
- MMP3 (matrix metallopeptidase 3): biochemical pActivity 4.55
- MMP7 (matrix metallopeptidase 7): inhibitor; biochemical pActivity 4.55; drug target
- MMP8 (matrix metallopeptidase 8): biochemical pActivity 4.54
- RECQL (RecQ like helicase): biochemical pActivity 5.85
